Exc L5-6 FEZF2 OR1L8, allen brain
Homo sapiens, Human Reference Atlas ASCT+B tables

Located in: Primary motor cortex
Organ: allen brain
References: Bakken, Trygve E et al. 2021. “Comparative Cellular Analysis of Motor Cortex in Human, Marmoset and Mouse.” Nature 598 (7879): 111–19. https://doi.org/10.1038/s41586-021-03465-8.; https://doi.org/10.1038/s41586-021-03465-8

Gene markers (4):
- LOC101927439 (uncharacterized LOC101927439)
- LOC105377183 (uncharacterized LOC105377183)
- LGR6 (leucine rich repeat containing G protein-coupled receptor 6)
- LOC105374392 (uncharacterized LOC105374392)
